Organism: Danio rerio
Source: ZFIN single-gene phenotypes, by affected structure or process
Aspect: biological process

Genes whose perturbation gives this phenotype (2):
- slc35b2 (solute carrier family 35 member B2): (disrupted) slc35b2<to216z/to216z> ZDB-PUB-110110-31
- uxs1 (UDP-glucuronate decarboxylase 1): (disrupted) uxs1<hi954Tg/hi954Tg> ZDB-PUB-110110-31

Further genes annotated to more specific terms (44):
- rhs
- chodl (chondrolectin)
- mtm1 (myotubularin 1)
- prkcg (protein kinase C, gamma)
- spg11 (SPG11 vesicle trafficking associated, spatacsin)
- gmds (GDP-mannose 4,6-dehydratase)
- pals1a (protein associated with LIN7 1, MAGUK p55 family member a)
- rras (RAS related)
- gfpt1 (glutamine--fructose-6-phosphate transaminase 1)
- inpp5ka (inositol polyphosphate-5-phosphatase Ka)
- smn1 (survival of motor neuron 1, telomeric)
- rab11ba (RAB11B, member RAS oncogene family, a)
- myo5b (myosin VB)
- tardbpb (TAR DNA binding protein b)
- mecp2 (methyl CpG binding protein 2)
- notch1a (notch receptor 1a)
- gan (gigaxonin)
- ctbp2l (C-terminal binding protein 2, like)
- ush1c (Usher syndrome 1C)
- robo2 (roundabout, axon guidance receptor, homolog 2 (Drosophila))
- fignl1 (fidgetin like 1)
- appb (amyloid beta precursor protein b)
- zfyve26 (zinc finger, FYVE domain containing 26)
- prnpb (prion protein b)
- nrarpa (NOTCH regulated ankyrin repeat protein a)
- crb2a (crumbs cell polarity complex component 2a)
- mfn2 (mitofusin 2)
- apol1 (apolipoprotein L1)
- dok7b (docking protein 7b)
- dla (deltaA)
- ache (acetylcholinesterase (Yt blood group))
- fus (FUS DNA/RNA binding protein)
- wnt11 (wingless-type MMTV integration site family, member 11)
- ptprb (protein tyrosine phosphatase receptor type b)
- lpin1a (lipin 1a)
- rab11a (RAB11a, member RAS oncogene family)
- msna (moesin a)
- dsc2l (desmocollin 2 like)
- nbeaa (neurobeachin a)
- tardbpa (TAR DNA binding protein a)
- epcam (epithelial cell adhesion molecule)
- lrp4 (low density lipoprotein receptor-related protein 4)
- grna (granulin a)
- musk (muscle, skeletal, receptor tyrosine kinase)

Phenotype: cell junction organization
A process that is carried out at the cellular level which results in the assembly, arrangement of constituent parts, or disassembly of a cell junction. A cell junction is a specialized region of connection between two cells or between a cell and the extracellular matrix.
Identifier: GO:0034330
Synonyms: cell junction assembly and maintenance; cell junction organisation
Parent terms: is a cellular component organization
Child terms with annotated genes: cell junction assembly (20); cell junction maintenance (2); cell-cell junction organization (14); synapse organization (30)
